# Intraocular Pressure Disorder

Organism: Homo sapiens
Source: Harmonizome dataset DisGeNET Gene-Disease Associations
Set type: disease
Association: gene-disease associations curated from genetic association studies
Measurement: genetic association by data aggregation from genome-wide association and other genetic association studies

Genes (285):
GLUL, OLFM2, CRP, PIK3CD, NPPA, ALB, ACE, SPAG11B, GGA3, TMCO1, CACNA2D1, PITX2, CEBPB, CCHCR1, CD36, MMRN1, LAMC2, CHEK2, IGFBP7, ICA1, TNF, LAG3, PLXDC2, PTPN9, TRPV4,
RHOA, MZB1, FXN, CXCR5, FOXC1, BEST2, DKK3, OSCP1, TXNIP, CXCL8, P2RX2, PSD, SMG1, SESN2, TNC, ADRB2, FMNL2, BMP2, SPAG11A, TRPC5, GLCCI1, CDKN2B, APOE, ZKSCAN7, SLC2A14,
KCNK2, STC1, FN1, HIF1A, AKR1C4, MMP3, SELENBP1, MBD5, VAV3, NOS3, RPL41, PTGER4, PTGS1, ENPP2, AHSA1, MAPK3, PHEX, NR3C1, AKR1B1, NHS, HLA-B, IL17B, SELP, CASR, VEGFA,
CYP2D6, LMX1B, ABCB1, CAV2, PIWIL2, IL6, CHRM3, AGBL2, SPP1, CA2, THBS2, PLXNA2, P2RY2, P2RX1, ABCA1, DHRS9, OPA1, RNF19A, CDKN2A, NT5C2, LAMP1, SLC6A2, IFNA13, TSPO, ELAVL1,
BRCA1, PBX1, BHLHE22, P2RY1, AMD1, SFTPA1, LOXL1, ERG, CSF2, PKDREJ, MMP9, NPPC, PTGS2, DLG2, AGT, GRIN2B, LUM, LIMK1, DSP, P2RY6, IFNA1, BDNF, ABCC4, MAPK14, MYH10,
CAT, TGFBR3, PHLDA2, NFE2L2, YWHAZ, ADAMTS10, GLYAT, RLN2, PIK3CG, SFRP1, LTBP2, BBS2, FAR2, PTPRJ, IL20, CDK9, CTNNB1, FOXC2, CCR2, NEUROG1, EDN1, CCL4L1, SRC, CYP19A1, CCN2,
BMP4, PKDCC, CAV1, OVOL2, MMP1, CYP1B1, ARHGEF5, HDAC1, CCT7, FNDC3B, PMM2, CNTF, PRKAR1A, RNGTT, MYOC, CCL4, GAS7, SLCO2A1, PTPA, NR1I3, ANGPT1, TGFB2, AQP9, MMP2, PIK3CB,
PLA1A, SIX6, ESR2, MAPK9, CCL4L2, RUNX1T1, GPR18, SGSM3, IMPACT, COCH, MVB12B, AIMP2, IZUMO1, PLA2G15, CD38, CNR1, ATOH7, ARR3, GHSR, IFNB1, PTGER2, WDR36, HSPA14, CACNA1S, PIK3CA,
PACC1, PEX5, P2RX6, IGF1, DHX15, GPR158, ARHGEF12, CDC7, REN, GSTT1, DCLRE1B, GAP43, CXADR, GEM, EDNRA, AGTR2, PTGFR, TGFB1I1, NLRP3, VIP, IFNA2, EDNRB, ABO, TGM2, P2RX7,
HAVCR1, POLDIP2, VIPR2, CXCL6, SHBG, TPI1, RBPMS, ADCYAP1, SPARC, P2RX4, GPR119, BEST1, ACTB, MAPK1, AGTR1, GRAP2, MYO10, HSPD1, NANOS2, LAT, BBS5, VSX1, CACNA1C, GABPA, RBM19,
TEK, RPS19, NR4A3, IL1B, ANGPTL7, CHRNA4, FAF1, CCL2, FDXR, TRIM13, DBP, TBK1, P2RX5, HAP1, HTR2A, OPTN, SLC1A1, SPG7, P2RX3, NPY, SBF2, SLC2A3, TIMELESS, NOS2, MTOR,
CRK, VAV2, PECAM1, SPINK1, NGF, CXCL12, DPYSL5, MAPK8, GFAP, MEOX2

Link: https://www.disgenet.org/browser/0/1/0/C0595921
